pronotum
Drosophila melanogaster, FlyBase phenotype annotations (phenotypic class, or the anatomical structure affected)

Dorsal portion of the adult prothorax (Ferris, 1950). It is a narrow band extending across the anterior thorax, and is almost concealed beneath the anterior mesonotum (Ferris, 1950; Fabian et al., 2016).

Identifier: FBbt:00004561
Synonyms: prothoracic notum; prothoracic tergum
Parent terms: is a sclerite; is a notum; part of adult external prothorax
Child terms with annotated genes: postpronotum (25)

Genes whose perturbation gives this phenotype (5):
- dsh (dishevelled): dsh<w> PMID:8149913
- Scr (Sex combs reduced): Scr<6> PMID:1743486; Scr<7> PMID:1743486; Scr<5> PMID:1743486; 3 more
- Stat92E (Signal-transducer and activator of transcription protein at 92E): Stat92E<F> PMID:11846485
- unp (unexpanded): unp<1>
- Antp (Antennapedia): Antp<Ns-rvC8> PMID:7851768; Antp<Ns-rvC11> PMID:7851768; Antp<Ns-rvC6> PMID:7851768; 1 more

Further genes annotated to more specific terms (24):
E(z), sna, Nab2, Su(var)3-7, gig, Np, Hsp83, Sy, Ras64B, lfl, corto, IKKepsilon, hid, ph-d, defl, Rala, neb, Hcf, mir-bft, H, ph-p, brm, ac, sc
